# BAMBI

Organism: Homo sapiens
Source: miEAA, miRTarBase mature

microRNAs (75):
- hsa-miR-205-5p
- hsa-miR-504-3p
- hsa-miR-603
- hsa-miR-30e-3p
- hsa-miR-511-5p
- hsa-miR-10a-5p
- hsa-miR-1207-3p
- hsa-miR-6818-3p
- hsa-miR-6895-3p
- hsa-miR-4430
- hsa-miR-5689
- hsa-miR-329-3p
- hsa-miR-362-3p
- hsa-miR-887-5p
- hsa-miR-6849-3p
- hsa-miR-4768-3p
- hsa-miR-20b-5p
- hsa-miR-760
- hsa-miR-593-3p
- hsa-miR-371b-5p
- hsa-miR-500a-5p
- hsa-miR-3646
- hsa-miR-3941
- hsa-miR-4423-5p
- hsa-miR-616-5p
- hsa-miR-6740-5p
- hsa-miR-1250-3p
- hsa-miR-6499-3p
- hsa-miR-371a-5p
- hsa-miR-4298
- hsa-miR-6500-3p
- hsa-miR-5692a
- hsa-miR-30d-3p
- hsa-miR-3184-3p
- hsa-miR-19b-3p
- hsa-miR-6513-5p
- hsa-miR-372-5p
- hsa-miR-3135b
- hsa-miR-19a-3p
- hsa-miR-6501-5p
- hsa-miR-4433a-3p
- hsa-miR-1180-3p
- hsa-miR-5698
- hsa-miR-3913-5p
- hsa-miR-3122
- hsa-miR-20a-5p
- hsa-miR-16-5p
- hsa-miR-153-3p
- hsa-miR-7157-3p
- hsa-miR-106b-5p
- hsa-miR-367-5p
- hsa-miR-484
- hsa-miR-3124-3p
- hsa-miR-450a-1-3p
- hsa-miR-30a-3p
- hsa-miR-6740-3p
- hsa-miR-6737-3p
- hsa-miR-8485
- hsa-miR-1264
- hsa-miR-1302
- hsa-miR-3652
- hsa-miR-6889-3p
- hsa-miR-374b-5p
- hsa-miR-1252-3p
- hsa-miR-891a-3p
- hsa-miR-3649
- hsa-miR-122-5p
- hsa-miR-744-3p
- hsa-miR-15b-5p
- hsa-miR-3614-5p
- hsa-miR-143-5p
- hsa-miR-1267
- hsa-miR-5693
- hsa-miR-5008-3p
- hsa-miR-373-5p
